Kinase: CDK1 (cyclin dependent kinase 1)
Organism: Homo sapiens
Source: KEA3, BioGRID 2021 library
Content: binding partners from BioGRID

Interacting proteins (323):
AAR2 ABL1 ALYREF ANAPC4 ARAF ARID4A ARMC8 ASCC3 ATP2A2 ATP6V0D1 ATXN1 BAG3 BARD1 BCL2 BCL2L1 BCL2L14 BIRC3 BLK BOLA2 BOLA2B BRCA1 BRD4 BTRC BUB1 CCAR2
CCDC102B CCDC14 CCDC6 CCDC8 CCNA1 CCNA2 CCNB1 CCNB1IP1 CCNB2 CCND1 CCND3 CCNE1 CCNF CCNK CCP110 CCT4 CCT5 CCT7 CD8A CDC20 CDC25A CDC25B CDC25C CDC37 CDC6
CDCA2 CDCA5 CDK1 CDK13 CDK17 CDK2 CDK3 CDK7 CDKN1A CDKN1B CDKN1C CDKN3 CDT1 CEP63 CHEK1 CIC CIITA CILK1 CIT CKAP5 CKS1B CKS2 CNOT7 COPE COX15
CSN2 CSNK2A1 CTDSPL2 CUL7 CUTA CUX1 CXCR1 DAB2 DANCR DCD DCTN6 DLD DLG5 DLGAP5 DLST DNM1L DONSON DSP DTL DUSP21 DUSP22 E2F1 EBNA1BP2 EEF2K EFTUD2
EGFR EGLN3 ENG EP300 EPN1 ERH ERLIN2 ESCO1 ESR1 EXO1 EZH2 FANCA FANCC FANCG FBL FBXO5 FBXO6 FEN1 FGFR1 FGR FLG2 FN1 FOXA1 FOXM1 FYN
FZR1 G3BP1 GADD45A GADD45B GADD45G GATA2 GBF1 GEMIN4 GFAP GLI1 GMNN GPN3 GTF2E1 H1-0 H1-1 H1-3 H1-5 H2AC4 H2BC3 H4C1 HDAC5 HDAC6 HDGF HEXIM1 HIF1A
HIF1AN HMGA1 HMGB1 HRNR HSD17B10 HSP90AA1 HSPA4 HSPB1 HTRA2 HUWE1 IFI16 IKZF5 IL16 IL3RA IRF2 ITGA4 ITGB3 JAK3 JUP KAT5 KCND3 KCTD12 KIAA0753 KIF11 KIF14
KIF26B KMT2E KPRP KRAS LARP7 LATS1 LCK LEO1 LMNB1 LRWD1 LYN LYZ LZTS1 MAP1LC3B MAP4 MAPT MARCKS MATR3 MBP MDM4 MEPCE MFAP1 MGMT MICOS10 MKI67
MLKL MOB2 MRPS23 MSI2 MTRES1 MVD MYC NCAPD2 NCAPG NCAPH NDN NF2 NR2C2 NSFL1C NTRK1 NUCLEOLIN NUPR1 OBSL1 ORC1 PAK6 PCBP1 PELO PGRMC1 PHB1 PKMYT1
PLEKHA4 PML POLA1 PPM1B PPP1CA PPP1CC PPP2R1A PPP2R1B PPP2R2B PRC1 PRDX2 PRKCB PSMA6 PSMA8 PSMD1 PTMA PTPN6 RACGAP1 RB1 RBMXL2 RECQL4 RELB REPS2 RGCC RMND5A
RNF123 RNF2 RNF4 RNPS1 RPA1 RPA2 RUNX1 RYK SAFB SAMHD1 SCYL2 SDHA SFN SGO1 SIRT1 SKP2 SLBP SLC25A5 SNAI1 SNRNP70 SNW1 SORT1 SOX2 SP1 SPAG5
SQSTM1 SRC SSBP1 STAU1 STK3 TCP1 TES TFDP1 TIMM29 TMEM165 TNFRSF10A TNIP2 TNNC1 TP53 TP53BP1 TP73 TRAP1 TRIM25 TRIM28 TSC1 TSPYL2 TUBB TXN UBE2I UBE3A
UBQLN2 UBR5 UCHL1 UHRF2 UIMC1 USP14 USP16 USP19 USP22 USP32 USP45 VCAM1 VCP VDAC1 WEE1 WWOX XIAP YES1 ZBTB16 ZC3H18 ZC3H7A ZNF746 ZRANB2
